Organism: Macaca mulatta
Source: Gene Ontology annotations
Aspect: cellular component
Evidence codes: IBA biological aspect of ancestor; IEA electronic annotation

Genes annotated directly (3):
- AP3D1 (adaptor related protein complex 3 subunit delta 1): is active in, IBA; IEA
- VAC14 (VAC14 component of PIKFYVE complex): is active in, IEA
- PIK3C3 (phosphatidylinositol 3-kinase catalytic subunit type 3): is active in, IEA

Further genes annotated to more specific terms (1):
VAMP4

GO term: presynaptic endosome
An endosome present in the presynapse that fuses with endocytic vesicles arising in the presynaptic endocytic zone. This organelle is believed to be involved in regeneration of synaptic vesicles.
Identifier: GO:0098830
Parent terms: is a endosome; part of presynapse
Child terms with annotated genes: presynaptic endosome membrane (1)
